GOBP_POSITIVE_REGULATION_OF_PROTEIN_LOCALIZATION_TO_CILIUM
Homo sapiens, MSigDB 2026.2.Hs, GO biological process

positive regulation of protein localization to cilium

Exact source: GO:1903566

Members (7):
- CCDC88A (coiled-coil and HOOK domain protein 88A)
- CROCC (ciliary rootlet coiled-coil, rootletin)
- DRC4 (dynein regulatory complex subunit 4)
- DZIP1 (DAZ interacting zinc finger protein 1)
- EFCAB7 (EF-hand calcium binding domain 7)
- ENTR1 (endosome associated trafficking regulator 1)
- GSK3B (glycogen synthase kinase 3 beta)
